# hsa-miR-3181

Organism: Homo sapiens
Source: Harmonizome dataset TargetScan Predicted Nonconserved microRNA Targets
Set type: microRNA
Association: target gene-microRNA associations predicted using nonconserved miRNA seed sequences
Measurement: association by computational motif search

Genes (64):
- HBM (hemoglobin subunit mu)
- TCL1B (TCL1 family AKT coactivator B)
- ZBTB2 (zinc finger and BTB domain containing 2)
- GNPTAB (N-acetylglucosamine-1-phosphate transferase subunits alpha and beta)
- PSME3IP1 (proteasome activator subunit 3 interacting protein 1)
- NADK (NAD kinase)
- TMPRSS3 (transmembrane serine protease 3)
- KCNG1 (potassium voltage-gated channel modifier subfamily G member 1)
- GREM2 (gremlin 2, DAN family BMP antagonist)
- XYLT2 (xylosyltransferase 2)
- CAMKK1 (calcium/calmodulin dependent protein kinase kinase 1)
- TPBGL (trophoblast glycoprotein like)
- ANKRD65 (ankyrin repeat domain 65)
- GCDH (glutaryl-CoA dehydrogenase)
- RAB31 (RAB31, member RAS oncogene family)
- HOXA4 (homeobox A4)
- ZFYVE1 (zinc finger FYVE-type containing 1)
- LRP5L (LDL receptor related protein 5 like (pseudogene))
- IDH3A (isocitrate dehydrogenase (NAD(+)) 3 catalytic subunit alpha)
- CLSTN1 (calsyntenin 1)
- HTRA3 (HtrA serine peptidase 3)
- UCN2 (urocortin 2)
- PRKAR1B (protein kinase cAMP-dependent type I regulatory subunit beta)
- ZNF764 (zinc finger protein 764)
- LIPE (lipase E, hormone sensitive type)
- DAPK3 (death associated protein kinase 3)
- AK1 (adenylate kinase 1)
- L1CAM (L1 cell adhesion molecule)
- GLS (glutaminase)
- FAM89B (family with sequence similarity 89 member B)
- ZFP36L2 (ZFP36 like 2 zinc finger CCCH-type)
- MASP1 (MBL associated serine protease 1)
- PAX2 (paired box 2)
- NLGN3 (neuroligin 3)
- PAGR1 (PAXIP1 associated glutamate rich protein 1)
- FHIP2B (FHF complex subunit HOOK interacting protein 2B)
- CDX2 (caudal type homeobox 2)
- LINC03040 (long independently transcribed non-coding RNA 3040)
- HEPACAM (hepatic and glial cell adhesion molecule)
- STK32B (serine/threonine kinase 32B)
- TCEANC2 (transcription elongation factor A N-terminal and central domain containing 2)
- TCF7L1 (transcription factor 7 like 1)
- FBXL18 (F-box and leucine rich repeat protein 18)
- COL4A3 (collagen type IV alpha 3 chain)
- ABTB3 (ankyrin repeat and BTB domain containing 3)
- KIF24 (kinesin family member 24)
- SAP30L (SAP30 like)
- APBB2 (amyloid beta precursor protein binding family B member 2)
- HLA-DQA1 (major histocompatibility complex, class II, DQ alpha 1)
- MKNK2 (MAPK interacting serine/threonine kinase 2)
- SHISAL1 (shisa like 1)
- KCNJ5-AS1 (KCNJ5 antisense RNA 1)
- MRAP (melanocortin 2 receptor accessory protein)
- CPS1 (carbamoyl-phosphate synthase 1)
- SAE1 (SUMO1 activating enzyme subunit 1)
- TMEM97 (transmembrane protein 97)
- ZNF747 (zinc finger protein 747)
- CDC14B (cell division cycle 14B)
- FLRT2 (fibronectin leucine rich transmembrane protein 2)
- DRC10 (dynein regulatory complex subunit 10)
- ZNF516 (zinc finger protein 516)
- KCNJ9 (potassium inwardly rectifying channel subfamily J member 9)
- RPP30 (ribonuclease P/MRP subunit p30)
- TLL2 (tolloid like 2)

Link: http://www.targetscan.org/cgi-bin/targetscan/vert_70/targetscan.cgi?mirg=hsa-miR-3181
